microRNA set: Hair Follicle
Species: Homo sapiens
Database: miEAA, miRWalk Organs mature

microRNAs (1):
hsa-miR-199a-3p
